GO term: lytic vacuole membrane
Species: Xenopus laevis
Database: Gene Ontology annotations
Description: The lipid bilayer surrounding a lytic vacuole and separating its contents from the cytoplasm of the cell.
Identifier: GO:0098852
Parent terms: is a vacuolar membrane; part of lytic vacuole
Child terms with annotated genes: lysosomal membrane (175)
Aspect: cellular component
Evidence codes: IEA electronic annotation

Genes annotated directly: located in, IEA (4):
XB5947741.L, slc66a1.L, slc66a1l.L, slc66a1l.S

Further genes annotated to more specific terms (173):
laptm4b.L, gpr143.S, slc15a4.S, gpr137c.L, litaf.S, vps18.S, slc30a4.S, slc15a4.L, gpr137b.L, slc49a4.L, litafd.L, lamtor1.S, rnf167.S, gpr143.L, rragc.S, slc37a3.L, cd63.S, abhd6.L, lamp1.S, dram1.L, slc48a1.L, slc17a5.S, tmem106b.L, rnf152.S, abhd6.S,
ctns.L, slc12a9.L, slc30a3.L, slc39a14.S, lamp2.L, tmem45b.S, rab12.S, rab30.S, tmem192.L, tpcn2.L, sar1a.S, slc38a9.S, lrrc8d.L, tsc2.L, gpr137c.S, slc39a14.L, rnf152.L, gba1.L, lamp1.L, clcn3.S, slc36a4.L, atp6ap2.L, slc38a9.L, tspan1.S, lamtor3l.L,
atp6ap2.S, rheb.S, seh1l.L, cd63.L, sec13.L, bri3.L, slc49a4.S, sec13.S, rab30.L, rab39b.S, fnip2.S, mfsd8.L, tpcn1.L, slc2a6.L, spag9.S, lrrc8c.L, lamp2.S, m6pr.L, spns1.L, laptm4b.S, sar1b.L, rab7a.L, rnf13.S, litaf.L, flcn.S,
slc17a9.S, lrrc8d.S, litafd.S, glmp.L, spns1.S, pip4p1.S, fnip2.L, lrrc8a.L, abcb9.L, vps33b.L, wdr24.L, kcnk6.L, lamtor2.L, abca2.L, neu1.L, plekhm2.S, rragd.L, tab2.S, rnf13.L, rragd.S, trim23.S, arl8b.S, p2rx4.L, plekhm1.S, sppl2b.S,
vps33a.L, lmbrd1.L, cdip1.L, lamtor3.L, slc17a5.L, marchf2.S, acp2.S, marchf8.L, mapkap1.L, slc11a2.L, glmp.S, tspan1.L, rnf167.L, slc48a1.S, tm6sf1.L, kics2.L, arl10b.L, rab39b.L, kics2.S, pip4p2.S, tmem106b.S, tmem9b.L, vamp7.L, ap5m1.L, vamp7.S,
abcb6.L, tmem9b.S, kxd1.L, rab12.L, trim23.L, pip4p2.L, slc38a7.L, vps33a.S, arl8b.L, abca5.L, rheb.L, cln3.L, clcn3.L, seh1l.S, kcnk6.S, vps16.S, rab7a.S, atp13a2.L, pip4p1.L, meak7.L, slc17a9.L, sar1a.L, tbc1d7.L, vopp1.S, lamtor2.S,
lrrc8a.S, slc30a4.L, vps41.S, tmem59.S, borcs5.L, mtor.L, tmem59.L, lrrc8e.L, slc11a1.L, mapkap1.S, vopp1.L, borcs8.S, fnip1.S, slc30a2.S, borcs7.S, tab2.L, syt7.L, mfsd1.L, marchf8.S, lamtor5.S, slc30a2.L, slc46a3.L, sort1.S
